Gene set: regulation of interleukin-1 production
Species: Homo sapiens
Database: Harmonizome dataset GO Biological Process Annotations 2025
Description: Any process that modulates the frequency, rate, or extent of interleukin-1 production. (Gene Ontology, GO_0032652)
Link: http://amigo.geneontology.org/amigo/term/GO:0032652
Set type: biological process
Association: gene-biological process associations from curated gene annotations
Measurement: association by literature curation

Genes (17):
- ANXA1 (annexin A1)
- CCR7 (C-C motif chemokine receptor 7)
- CEACAM1 (CEA cell adhesion molecule 1)
- F2R (coagulation factor II thrombin receptor)
- FOXP1 (forkhead box P1)
- GAS6 (growth arrest specific 6)
- GSDMD (gasdermin D)
- HMGB1 (high mobility group box 1)
- IL10 (interleukin 10)
- MEFV (MEFV innate immunity regulator, pyrin)
- NLRP12 (NLR family pyrin domain containing 12)
- ORM1 (orosomucoid 1)
- ORM2 (orosomucoid 2)
- SAA2 (serum amyloid A2)
- SIRPA (signal regulatory protein alpha)
- TLR4 (toll like receptor 4)
- TMED10 (transmembrane p24 trafficking protein 10)
